# r4 part of lateral vestibular nucleus

Organism: Mus musculus
Source: Enrichr library Allen Brain Atlas
Set type: genes expressed above or below the brain average in a brain structure
Resource: http://www.brain-map.org/

Up-regulated or higher (301):
Sftpc, Prss58, Nrm, Tet3, Ube2r2, Khk, Fdxr, Herc6, Adamts5, P2ry2, Fermt3, Fbxo24, Cidec, Tmem86b, Rpgrip1l, Gpr157, Trim72, Pemt, Slc2a9, Rxfp2, Tfpi2, Pigo, Mipol1, Mafk, Tmem207,
Atf1, Zdhhc1, Asah2, Phpt1, Neurog3, Dusp28, Plpp5, Ssbp1, Gmpr, Tekt5, Ppl, Fgf16, Actbl2, Tmem232, S100a13, Krt73, Lpcat2, Mgmt, Cdc25a, Osm, Pde12, Pstpip2, Igsf10, Shroom4, Dis3,
Ptger1, Npb, Gpr119, Ddx51, Nup42, Itpr2, C1ORF158, Folr1, Acaa2, Rhof, TP53BP2, Fgd1, Phox2b, Rnaseh1, C5ar1, Nudt7, Ddx19b, Pgm5, Fbxl8, Senp5, Gpr107, Gen1, Steap1, Ttk, Tff3,
Fanci, Hccs, Kctd8, Fchsd2, Nfyc, Bpifc, Gga3, Scgb3a1, Polm, Kcnj1, Taf4b, Itgb1bp2, Eef1akmt2, Scarf2, Naalad2, Cdkl1, Drd5, Hhatl, Cd151, Stk31, Or10w1, Mrpl54, Pjvk, Zcchc4, Spata21,
Or13g1, Glud1, Tbc1d2b, Lipt2, Slc27a2, Qtrt2, Ccdc68, Aanat, Cxxc4, Fbxw10, C4ORF47, Pkp1, Atp6v1g3, Ccdc126, Zfp511, Daxx, Hpdl, Fgfrl1, Slc22a8, Trmu, Exoc3l, Cdx4, LOC81691, Gas2, Lrrc43,
Zcwpw2, Mto1, Trpv4, Ezr, Tsen54, Lsm3, Foxr1, Pth, Gimap1-gimap5, Lrrc26, C3ORF20, Lsg1, Kcnd1, Or51e1, Vwa2, Adam7, Unc5cl, Six6, Ovch2, Lyzl6, C9ORF50, SIGLEC8, Ccr4, Zc3h12c, Nipbl,
Zdhhc3, Ino80d, Itga9, Cldn14, Slc22a15, Mrps11, Bcl2, Lrrc3c, Bcas1, Lrr1, Spr, Ncr1, Cc2d1b, Rbak, Tnk2, Mbnl1, Ddx52, Gsc, Tal2, Asb17, Ocel1, MAGEA11, Elmod2, C8ORF82, Iqcf5,
Odf1, Gne, Nrg3, Tmem169, Pkn3, Dmrt3, Adam32, Tyms, Guca2a, Ooep, Fkbp7, N4bp2, Pgls, Siglec1, Fes, Ints2, ZNF449, Nod1, Brs3, Gcsh, Pax8, Sox11, CST9L, Fancm, Il1a,
Krt5, Pld1, C9ORF173, Bmp10, Helq, Itgax, Shisal2b, Fbxo40, Tmem126b, Plcd4, Smyd4, Clec4n, C3ORF62, Zmat1, Sp7, Ccdc38, Osbpl7, Adamts3, Rad1, Fmo3, TAS2R1, Thnsl1, Fbln7, Ppig, Fsip1,
Kcnj13, Mmp2, Pals1, Atp23, Tfdp2, Ms4a5, Parp2, Anxa9, Cmc1, Nif3l1, Cox11, Jmy, Hnf1a, Rpp14, Renbp, Tent5d, Cpvl, Gata1, Tnfaip3, Eaf1, Mep1b, Cep290, Qtrt1, Hmgxb4, Xaf1,
Smad6, Gpr183, Mfrp, Atg2a, Mrpl47, Tsen15, Rgp1, Ccdc42, Wdr59, Cldn2, Trex2, Lipe, Ccdc121, Cyb5r2, Naf1, Kcnrg, Fbxo5, C5ORF47, Tgm5, Agtr2, Chst3, SAA2-SAA4, Bcl2a1a, Gmnn, Nectin4,
C10ORF88, C4ORF51, ZNF454, Card9, KIAA1919, Eci2, S1pr2, Dmp1, Hibch, Hoxd10, Sall4, Mrps2, Itga2, Pigh, Hat1, Alg14, Myo6, Saxo6, Rragb, Cables2, Colec10, Kcnq4, Esrrg, Crygn, Vgll1,
Il7

Down-regulated or lower (300):
Actl7b, Adcy6, Agap2, Ahctf1, Ahsg, Aknad1, Akr1b10, Alg9, Anks1b, Anks4b, Anxa13, Ap3b1, Ap3m2, Arid1b, Arid3b, Armc5, Astn1, Atg13, Atp11b, B3galnt1, Bex4, C11ORF91, C19ORF44, C1qtnf2, C20ORF141,
C4ORF29, C6ORF62, Cacna1e, Cacna2d1, Camk2b, Cartpt, Casd1, Casp2, Catsperg2, Cbx7, Ccdc27, Ccn4, Ccnd1, Cdc42ep2, Cdh11, Cdh8, Cdk5r1, Chd1l, Chd5, Chodl, Ciao3, Cnga4, Cnot6l, Cnpy4, Col25a1,
Cpne5, Cpne7, Cpsf7, Crhbp, Crip1, Cryl1, Csmd3, Ctsa, Cxadr, Cxcl13, Cyb5r4, Cyc1, Cyp17a1, Dab1, Dagla, Dapk1, Dcaf7, Dcdc5, Dctn4, Dgkg, Dlx6, Dmbt1, Dnase1, Dsg4, Ebi3,
Edc4, Eef1b2, Ehd2, Eif2b2, Eif4ebp1, Eif4enif1, Enox1, Exoc6, Ext2, Fah, Fam53c, Fam76a, Fancb, Farp2, Fbxl16, Fbxl19, Fbxw4, Flrt3, Fmo1, Foxf2, Foxj2, Fxr2, Gap43, Garnl3, Gemin4,
Gpr83, Gprin1, Gria1, Grik5, Grm7, Gtf3a, Ngb, Hddc3, Herc1, Hnrnpu, Hook1, Hpcal4, Hspa2, Hyal1, Ica1l, Id2, Igsf8, Il10rb, Il1rapl1, Il34, Irf7, Itm2c, Jph4, Kcng3, Kcnt2,
KIAA1024L, Kremen2, Kri1, Lama4, Lcn6, Ldha, Lix1, Llgl2, LOC728392, Lratd1, Lrfn5, Lrrc15, Lrrc3b, Lrriq4, Lrrtm1, Ltk, Ly6h, Macroh2a1, Mageb16, Maged1, Man1a2, Mansc1, Maob, Marveld1, Matn4,
Mbd6, Mcfd2, Med1, Med7, Micos10, Mis12, Mmp17, Mpo, Mpzl1, Mtif2, Myt1l, Nck2, Ncoa3, Nedd4l, Nedd8, Nell2, Nktr, Nlgn2, Nlgn3, Nnat, Nob1, Nos3, Npas2, Nr2f2, Nt5dc3,
Nupr1, Nxph2, Nxph3, Oaf, Osbpl3, Osgep, Pamr1, Pard3, Parp8, Pcdh18, Pcdha2, Pcdha7, Pcdhga12, Pcsk1, Pde3b, Pdzd4, Peli1, Plod2, Pnma2, Pnrc2, Poglut2, Ppef2, Pprc1, Prkg2, Prr12,
Prr14, Prrc1, Prrc2b, Psme1, Ptgs2, Ptpru, Ralyl, Ramp1, Rapgefl1, Rasal1, Rbbp9, Rbm4b, Reg3g, Reln, Retreg2, Rflnb, Rfx3, Rgma, Rgs8, Rhag, Rhbdl1, Rnase10, Rps2, Rps21, Rps3,
Rtn1, Rtn4rl1, Sar1a, Scn2a, Scn3b, Sectm1b, Selenok, Sergef, Sfpq, Sgsm2, Shc2, Slc12a7, Slc14a2, Slc25a35, Slc25a38, Slc2a13, Slc33a2, Slc36a2, Slc4a1ap, Slc6a7, Sltm, Snrnp70, Snx33, Spata2, Spats2,
Spint1, Spryd3, Srpx2, Srsf2, Srsf3, Stx1a, Stx5a, Syn2, Syngap1, Taf12, Tapbpl, Tbc1d13, Tecpr1, Tef, Tfap2c, Tfap2d, Tmeff2, Tmem109, Tmem119, Tmem164, Tmem183a, Tmem79, Tnfaip8l3, Tollip, Tph2,
Trip13, Tspan10, Tspan15, Twf2, Txndc12, Ube2h, Ube2k, Ugt2a2, Unc5d, Usp4, Utp15, Utp18, Vamp2, Vps11, Vps33a, Wfdc1, Wrnip1, Yipf5, Zbtb8b, Zfp2, Zfp207, Zfp354a, Zfp667, Zmym3, Zmynd8
